HT144
Homo sapiens, Harmonizome dataset CCLE Cell Line Gene Mutation Profiles

Homo sapiens (human), morphology: fibroblast, tissue: metastatic site: subcutaneous tissue malignant melanoma, established from a 29-year-old caucasian men. (BRENDA Tissue and Enzyme Source Ontology, BTO_0001406)

Set type: cell line
Association: gene-cell line associations by mutation of gene in cell line
Measurement: gene mutation by hybrid capture sequencing

Genes (85):
AAK1, ABCC4, ADAM17, ADAM28, ADAMTS18, AKAP12, AKAP9, ALPK2, ATM, AURKC, BCL2L1, BCR, BIRC5, BRAF, BRD2, BTG1, CASP1, CDH3, CDK11B, CDK13, CDKN1A, CEP43, CHD1, CLTCL1, CREBBP,
DMPK, DPYD, EDN1, EPHA6, EPHA7, EPHA8, FER, FGFR3, FLI1, FLNB, FLT4, FMN2, FN1, FZD1, GRIA3, HIF1A, HSPA1B, ILK, ITPR1, ITPR2, KAT6B, KLK7, LMTK2, MAF, MAML3,
MAP3K1, MAP3K14, MAP3K5, MAPKAPK3, MAPKBP1, MECOM, MLLT3, NCAM1, NFIA, NGFR, NLRP1, NOTCH4, NPM1, NR1H2, NUP133, NUP214, PAX3, PDGFRA, PI4KB, PIK3C2G, PMS1, PRKDC, PTCH1, RBPJ, RECQL4,
STAT3, STK25, TLK1, TLR3, TMEM123, TTN, VDR, VEGFC, WNK2, ZAP70
